DUX4 (double homeobox 4)
Homo sapiens, ChEA3 tissue library, skin

Content: genes co-expressed with the factor in samples of this tissue

Co-expressed genes (300):
RP11-529J17.1, GGT3P, BPIFA3, RP11-373N24.2, SCRT2, GRK1, GRID2IP, TUBB8P4, FAM90A17, RP4-614C10.4, APOA5, KRT18P5, RP11-44F21.4, VN2R10P, USP17L21, USP17L12, USP17L19, MRGPRG, REXO1L2P, RP11-69H14.9, NIPA2P5, RP11-451H23.2, AC136352.2, FAM231A, NIPA2P1,
RP11-200A13.3, AC006499.4, BNIP3P36, OR52M1, OR6M3P, TAAR1, AP000435.3, RP3-437C15.2, SCGB1D5P, OR51A6P, RP11-735A19.2, BNIP3P30, NOS2P1, OR51G2, PPP1R26P2, RP11-356C4.6, SLC9B1P3, OR6K2, GGTLC3, RP11-339F13.2, OR5D14, CICP2, NOS2P2, OR2AJ1, TRIM51HP,
RP11-393K19.1, GS1-590J6.2, RP11-129H15.4, RP11-81M19.1, GGTLC2, GGTLC1, TFAP2D, NTF6G, OR10T1P, RP11-44K6.5, SOCS5P2, RP4-730D4.1, SLC32A1, CTD-2022H16.3, CICP9, OR1N2, AC020915.2, CYP2D6, OR2AG1, OR5H15, USP17L15, PHKG1P2, MRPS17P9, ART1, SOCS5P1,
AC073135.3, GPR148, RP13-75G22.1, RP11-382B18.3, LHFPL7, AC080125.1, RP11-626K17.5, GCM2, AC139712.2, RP11-637O19.3, PRELID3BP6, AGRP, RP13-395E19.2, PCDHA14, TRIM43CP, GABRR2, GMCL1P2, OR11I1P, GPR25, USP17L20, GAD2, KRT18P29, PMM2P1, CSPG4P13, MROH3P,
KRT18P54, PRAMEF14, ABHD17AP4, HMGB3P6, RP11-395L14.13, NDUFAF4P1, RP11-616L12.4, GPRASP3P1, CDC37P1, SLC22A7, RP11-227D13.2, DYNC1I2P1, RP5-981L23.2, SBF1P1, OSBPL9P4, ACTL7B, ALLC, KRT8P35, HTR3E, MRGPRE, RP11-173G21.1, MUC22, DUSP8P1, ADGRB1, RP11-147L13.7,
NLRP6, SPATA31E1, RP11-73B2.6, ANP32BP1, AC097499.2, RP11-434D2.8, AC009969.1, RP11-359P18.8, RP11-12D5.2, SDR42E1P5, KB-226F1.5, FECHP1, RP11-97F8.1, BMP15, GXYLT1P2, OR52P2P, MTND5P40, GSTA6P, RP11-583F24.4, RP11-61G24.1, DEFB126, AC152010.1, RP11-323I14__A.1, RPL7P3, FLYWCH1P1,
LLNLF-173C4.1, OR52B1P, RP11-691F15.1, PNLIPRP2, DNAJA1P1, VN1R6P, RP11-101B14.1, RP11-585F1.8, KHSRPP1, SPINT3, GAPDHP54, ABHD17AP6, AC009948.7, DEFB113, MTND1P5, RTEL1P1, RP11-313I2.13, SPATA31D3, RP11-505P4.5, SIGLEC21P, ZNF705A, MTND5P4, OR51A9P, AP000567.27, SNAPC5P1,
HLA-S, RP11-640A1.4, RP11-109E12.4, RP11-118M12.2, CLUHP8, OR2B8, RP11-690C23.5, IGHVIII-20-2, CHMP1AP1, RP11-955H22.4, CTD-2027G2.1, CCDC42, AC005178.1, ADAM24P, OR4A2P, RP11-776A13.2, SLC7A15P, TRAV1-1, RP11-539D10.2, RP11-44N17.2, RGS21, DUX4L19, AVPR1B, RP11-495P10.4, RP11-503I22.2,
ADIG, TEKTL1, RP11-433C9.3, FTH1P27, GUCY2GP, DUX4L33, RESP18, GGTLC5P, TPBGL, OR5AC4P, PCDHB8, USP17L22, SERPINA2, HMGB3P13, AC103564.6, PHB1P2, EIF4BP3, DUX4L17, OR5AC1, IGLCOR22-1, CICP13, GGT1, OR4H12P, IGHV7-81, RBMXL2,
SPATA31D2P, HTR4, SLC9B1P4, RP11-179D22.1, RP13-726E6.2, RP11-554D14.4, OR51C4P, TEX101, OR52I1, RARRES2P11, SLC6A18, RP11-536C10.19, CH507-254M2.5, GPR31, RP11-242C24.3, NHERF4, RP1-180M12.1, TOPORSLP, CCDC154, FSCB, VN1R5, RP11-757F18.3, CEACAM16, OR2T2, FAM27E2,
CICP19, KRT8P38, UROC1, CICP18, VWA2, CA15P2, RP1-85D24.1, ENO1P2, H2AB1, PTCHD3P2, WIZP1, SLC22A24, FIGLA, CROCCP4, KRT18P52, CLUHP10, CTD-2501O3.2, TM4SF5, RP11-248C1.3, GAB4, COL6A4P2, CYP11B1, POLR3KP2, CTD-2272D18.2, RP11-698E18.1,
OR10AD1, VTA1P1, ZAN, NECAP1P1, PPP1R26P4, EIF4BP4, DUX4L18, OR8A1, ADGRF3, CICP16, GNAT3, TARDBPP1, RPS7P2, RP4-592A1.2, RP11-846F4.11, RP11-857B24.2, C20orf202, RP11-719L21.1, RP11-182E14.1, SIRPAP1, PABPC1P13, RAX, OR6C68, RP11-501M7.1, SSTR3
